Set: Colon - Transverse Female 30-39
Species: Homo sapiens
Database: Enrichr library GTEx Tissues V8 2023
Set type: genes expressed above or below average in a tissue or tissue sample
Resource: https://gtexportal.org/home/

Up-regulated or higher (100):
ANKDD1B, ATOH1, ATP10B, B3GNT6, BAIAP2L2, BCL2L15, BEST4, CA1, CA7, CALML4, CAPN5, CASP6, CCL15, CDH17, CDX1, CDX2, CEACAM1, CEACAM5, CEACAM7, CES3, CLRN3, COXFA4L3, DQX1, DSG2, EFNA2,
ENTPD8, EPCAM, EPS8L3, ERN2, ETHE1, FCGBP, FXYD3, FZD5, GAL3ST2, GALNT12, GCNT3, GNE, GPA33, GPR35, GUCY2C, HEPACAM2, HHLA2, HOXB9, HSD11B2, IHH, KRT20, KRT8, LEFTY1, LGALS4, LRRC19,
LYPD8, MIER3, MISP, MS4A12, MTMR11, MUC12, MUC13, MUC2, MYO7B, NOX1, NPY4R, NXPE1, NXPE2, NXPE4, OTOP2, PDE9A, PHGR1, PIGR, PIGZ, PLA2G10, PLS1, PPP1R14D, PRELID2, PRR15, REP15,
RETNLB, RXFP4, SACK1E, SATB2, SELENBP1, SLC26A2, SLC26A3, SLC35A3, SLC44A4, SLC9A2, ST6GALNAC1, TMEM236, TMEM54, TPSG1, TRIM15, TRIM31, TRPM6, TSPAN1, TSPAN8, UGT1A10, UGT1A8, URAD, VIL1, XK, ZG16
